Disease: Charcot-Marie-Tooth Disease, Dominant Intermediate 3
Species: Rattus norvegicus
Database: Rat Genome Database disease ontology annotations
Identifier: DOID:9005417
Parent terms: is a Charcot-Marie-Tooth disease intermediate type
Evidence codes: ISO sequence orthology

Genes annotated directly (1):
- Mpz (myelin protein zero): ISO from ClinVar PMID:10071056
